TBR1 (T-box brain transcription factor 1)
Homo sapiens, ChEA3 tissue library, brain

Content: genes co-expressed with the factor in samples of this tissue

Co-expressed genes (300):
MPPED1, PDE1A, EMX1, CDK5R1, JPH4, DLGAP1, C1orf115, KCNC2, PPP2R2C, AGAP2, HLF, FOXG1, RNF112, TESPA1, C11orf87, ATP2B2, ZNF365, KIF5A, MEF2C, GNAO1, SULT4A1, SNAP25, SLC17A7, HECW1, CAMK2A,
UNC5A, B3GAT1, RTN3, PDE2A, IPCEF1, OPCML, SLC6A17, NRN1, CYRIA, RBFOX1, PRKCE, RPH3A, KCNQ3, KCNH3, SYN2, NGEF, SNAP91, MYT1L, NAPB, CAMKK1, DIRAS1, UNC13A, SH3GL2, FBXO41, GABRG2,
EPHB6, CHN1, OLFM1, SIRPA, CBLN2, SYT7, SYP, IDS, STX1B, PHF24, RUNDC3A, KCNAB2, RASGRF1, SEPTIN5, CACNG3, NPTXR, RGS7, PI4KA, CABP1, KCNV1, PPP3R1, KCNJ9, RAPGEFL1, SHISA7, NPTX1,
YWHAG, CAMK1D, ELFN2, SNPH, NEGR1, CRACDL, YWHAH, VSNL1, STXBP1, SLC60A1, SLC6A7, AP3B2, CNNM1, DMTN, NMNAT2, RTN1, GOLGA7B, JPH3, VIPR1, SCN3B, CACNA1I, ATP2B3, PACSIN1, TPPP, BSN,
NRGN, CHRM1, DDN, DLG4, STX1A, SLC24A2, DGKZ, HCN1, CELF2, LRTM2, GABARAPL1, SERPINI1, ABR, SEPTIN3, SCAMP5, FBXL16, CELF5, NCDN, DNM1, PNMA8B, SLC12A5, KIAA0513, EXTL1, NIPAL2, GRIN1,
RP5-1187M17.10, RAB3A, BRINP2, KCNQ5, TSPOAP1, CALM3, CACNB1, CYP46A1, CNTNAP1, CLSTN1, THRA, KNDC1, ZBTB18, RAB11FIP4, CAMK2N1, ARHGEF4, IQSEC1, NEURL1, GABRA1, RIMS3, PSD, FAIM2, SYNGR1, CAMKV, PRKAR1B,
GAS7, SLC6A1, PITPNM3, PAK1, PHYHIP, NCS1, DOCK3, CBX7, AMER2, GABBR1, AK5, CPLX2, ATCAY, MAP3K10, IQSEC2, SCN2B, RAP1GAP2, SVOP, RAB6B, RAP1GAP, KCNJ4, KCNA2, PTK2B, FAM163B, KCNB1,
MYRIP, KCNS1, BRSK1, LHX2, LYNX1, SYNPO, SYN1, HPCAL4, ADGRB2, POU6F1, LANCL1, ENO2, C1orf216, SYT1, ATP6V1G2, SLC8A2, ATP6V0A1, TMEM151B, GPR12, MEF2D, KIF3C, PRKACB, GRAMD1B, DLGAP3, PDZD4,
PRKCG, IQSEC3, CAMK2B, ATP1B1, MCF2L, PPP3CB, NRXN1, ADCY1, KIFC2, PPFIA2, NFIX, GPD1L, HTR5A, EPB41L1, CAMK2G, ATP8A2, ARHGEF25, CACNG8, BCL2L2, PPP1R16B, SV2A, ENC1, COBL, SLC22A17, EEF1A2,
SYT5, RXFP1, PRNP, SRCIN1, CDK5R2, CACNA2D1, SPRYD3, ST8SIA5, KBTBD11, PTER, RAB26, ICAM5, GLS, VSTM2A, ADAM11, APBA1, RGS4, KCNK1, NEUROD6, GABRB2, MADD, LMO4, SPTBN2, SV2B, DSCAML1,
ERICH3, TMEM130, KIF1A, SLC4A10, ATP9A, DIRAS2, ASTN1, CLIP3, SPTBN4, ARHGEF9, HPCA, CADM2, ARF3, SEC14L5, CAMTA2, MAPK8IP3, ATP1A3, SLC30A3, DNAJC6, SYT13, RASGEF1A, SH3BP5, PPP1R9B, NDRG4, IGSF21,
TMEM59L, FAM131B, ZNF540, ADAP1, RAB15, TOM1L2, GRIA3, ZNF385B, CCK, MAST3, ASPNAT, PNMA3, KCNT1, BCL11A, HAPLN4, CRYM, NKAIN2, NSF, KIAA1549L, PNMA2, SHANK1, NPTN, MAPRE3, SCN1B, TOLLIP
